Gene set: purine ribonucleotide biosynthetic process
Species: Homo sapiens
Database: Harmonizome dataset GO Biological Process Annotations 2015
Description: The chemical reactions and pathways resulting in the formation of a purine ribonucleotide, a compound consisting of ribonucleoside (a purine base linked to a ribose sugar) esterified with a phosphate group at either the 3' or 5'-hydroxyl group of the sugar. (Gene Ontology, GO_0009152)
Link: http://amigo.geneontology.org/amigo/term/GO:0009152
Set type: biological process

Genes (116):
ACACA ACACB ACOT7 ADCY1 ADCY10 ADCY2 ADCY3 ADCY4 ADCY5 ADCY6 ADCY7 ADCY8 ADCY9 ADK ADM ADORA2A ADSL ADSS1 ADSS2 AK1 AK2 AK3 AK5 AK9 ALDOA
AMPD1 AMPD2 AMPD3 APRT AQP1 ATIC ATP5F1A ATP5F1B ATP5F1C ATP5F1D ATP5F1E ATP5MC1 ATP5MC2 ATP5MC3 ATP5ME ATP5MF ATP5MG ATP5MGL ATP5PB ATP5PD ATP5PF ATP5PO ATP6V0A1 ATP6V0A2 ATP6V0A4
CALCRL CHCHD10 COASY DCAKD DMAC2L GART GMPS GUCA2B GUCY1A1 GUCY1A2 GUCY1B1 GUCY2C GUCY2D GUCY2F GUK1 HPRT1 HTR2B HTR2C IMPDH1 IMPDH2 LDHC MT-ATP6 MT-ATP8 NIPSNAP2 NME1
NME3 NME4 NME5 NME6 NME7 NME8 NME9 NPPA NPPB NPPC NPR1 NPR2 PAICS PANK1 PANK2 PANK3 PANK4 PAPSS1 PAPSS2 PFAS PKLR PPAT PPCDC PPCS PRKAG2
PRPS2 PRTFDC1 RAMP2 RP2 SLC25A13 SLC26A1 SLC26A2 SLC35B2 SLC35B3 STOML2 SURF1 TAAR1 TCIRG1 TGFB1 UCN2 VPS9D1
